VSIG8 (Homo sapiens): relations recorded in curated interaction databases

VSIG8 interacts with ANXA9 (BioGRID) [PMID 33961781]; APBA1 (BioGRID) [PMID 33961781]; APIP (IntAct/BioGRID) [PMID 26186194, 28514442, 33961781]; ATPSCKMT (BioGRID) [PMID 33961781]; BHLHE23 (BioGRID) [PMID 33961781]; BRCA1 (BioGRID) [PMID 22990118]; BTC (BioGRID) [PMID 33961781]; CABCOCO1 (IntAct/BioGRID) [PMID 28514442, 33961781]; CACUL1 (BioGRID) [PMID 33961781]; CAPZA2 (BioGRID) [PMID 33961781]; CCDC117 (BioGRID) [PMID 33961781]; CDK4 (BioGRID) [PMID 26186194, 33961781]; CEP104 (BioGRID) [PMID 33961781]; CEP85L (BioGRID) [PMID 33961781]; CKAP4 (BioGRID) [PMID 33961781]; COASY (IntAct/BioGRID) [PMID 26186194, 28514442]; CPLX3 (IntAct/BioGRID) [PMID 28514442, 33961781]; CSGALNACT1 (BioGRID) [PMID 33961781]; CXorf66 (BioGRID) [PMID 33961781]; DDX24 (BioGRID) [PMID 35864588]; DHRS12 (BioGRID) [PMID 33961781]; DKK2 (BioGRID) [PMID 33961781]; DOCK4 (IntAct/BioGRID) [PMID 28514442, 33961781]; DOLPP1 (IntAct/BioGRID) [PMID 26186194, 28514442, 33961781]; DRD3 (BioGRID) [PMID 33961781].
VSIG8 interacts with DTNBP1 (BioGRID) [PMID 33961781]; DUSP14 (BioGRID) [PMID 33961781]; DYNC2I1 (IntAct/BioGRID) [PMID 27173435]; EDF1 (BioGRID) [PMID 33961781]; EPS15 (BioGRID) [PMID 19380743]; ESR2 (BioGRID) [PMID 29509190]; FAM83A (BioGRID) [PMID 33961781]; FAM9B (BioGRID) [PMID 33961781]; FBXL4 (IntAct/BioGRID) [PMID 28514442, 33961781]; FBXO3 (BioGRID) [PMID 33961781]; FHIP1A (IntAct) [PMID 34882091]; FOS (BioGRID) [PMID 33961781]; FOXN3 (BioGRID) [PMID 33961781]; FOXP2 (IntAct/BioGRID) [PMID 28514442, 33961781]; FSTL1 (BioGRID) [PMID 33961781]; GABARAPL2 (IntAct) [PMID 20562859]; GDF5 (IntAct/BioGRID) [PMID 28514442, 33961781]; GK (IntAct/BioGRID) [PMID 28514442]; GPR108 (BioGRID) [PMID 33961781]; GRHL3 (IntAct/BioGRID) [PMID 28514442, 33961781]; HEATR1 (BioGRID) [PMID 33961781]; HEPN1 (BioGRID) [PMID 33961781]; HSPA2 (IntAct/BioGRID) [PMID 28514442]; HSPA5 (IntAct/BioGRID) [PMID 28514442, 33961781]; HSPA8 (IntAct/BioGRID) [PMID 28514442, 32687490, 33961781].
VSIG8 interacts with IDO1 (BioGRID) [PMID 33961781]; IL31RA (IntAct/BioGRID) [PMID 28514442, 33961781]; INA (IntAct/BioGRID) [PMID 28514442]; IQUB (BioGRID) [PMID 33961781]; IRAK4 (IntAct/BioGRID) [PMID 28514442, 33961781]; ISCA2 (BioGRID) [PMID 33961781]; ITGAD (BioGRID) [PMID 33961781]; KDELR2 (BioGRID) [PMID 33961781]; KIF20A (BioGRID) [PMID 31586073]; KIF3A (IntAct/BioGRID) [PMID 28514442, 33961781]; LACC1 (IntAct/BioGRID) [PMID 26186194, 28514442, 33961781]; LAIR2 (BioGRID) [PMID 33961781]; LRCH1 (BioGRID) [PMID 33961781]; LYZL6 (BioGRID) [PMID 33961781]; MAPK9 (BioGRID) [PMID 26186194]; MCM2 (BioGRID) [PMID 25963833]; MDP1 (BioGRID) [PMID 33961781]; MRPL38 (IntAct/BioGRID) [PMID 28514442, 33961781]; NAA50 (BioGRID) [PMID 33961781]; NMS (BioGRID) [PMID 33961781]; NPSR1 (BioGRID) [PMID 33961781]; OR51E2 (IntAct/BioGRID) [PMID 26186194, 28514442, 33961781]; PEMT (BioGRID) [PMID 33961781]; PLD2 (BioGRID) [PMID 33961781]; PLD5 (BioGRID) [PMID 33961781].
VSIG8 interacts with PMM1 (IntAct/BioGRID) [PMID 26186194, 28514442, 33961781]; PNMA2 (BioGRID) [PMID 33961781]; POLG2 (BioGRID) [PMID 33961781]; POLR3H (BioGRID) [PMID 33961781]; PTDSS1 (BioGRID) [PMID 33961781]; PTPN9 (IntAct/BioGRID) [PMID 28514442]; PYHIN1 (IntAct/BioGRID) [PMID 26186194, 28514442, 33961781]; RAB11B (IntAct/BioGRID) [PMID 26186194, 28514442]; RAB40AL (IntAct/BioGRID) [PMID 26186194, 28514442, 33961781]; RAB9B (BioGRID) [PMID 33961781]; RAPGEF2 (BioGRID) [PMID 25332235]; RPN2 (IntAct/BioGRID) [PMID 28514442, 33961781]; SEMG2 (IntAct/BioGRID) [PMID 28514442, 33961781]; SGIP1 (BioGRID) [PMID 33961781]; SGO2 (IntAct/BioGRID) [PMID 26186194, 28514442, 33961781]; SKA2 (BioGRID) [PMID 33961781]; SLC5A5 (IntAct/BioGRID) [PMID 28514442, 33961781]; SLC6A20 (BioGRID) [PMID 33961781]; SMAD9 (IntAct/BioGRID) [PMID 26186194, 28514442, 33961781]; SMARCD1 (BioGRID) [PMID 33961781]; SPANXC (BioGRID) [PMID 33961781]; SPARCL1 (BioGRID) [PMID 33961781]; SPSB4 (BioGRID) [PMID 33961781]; SPTLC3 (BioGRID) [PMID 33961781]; SRMS (BioGRID) [PMID 33961781].
VSIG8 interacts with SYP (BioGRID) [PMID 33961781]; TAGLN2 (BioGRID) [PMID 33961781]; TESPA1 (BioGRID) [PMID 26186194]; TEX35 (IntAct/BioGRID) [PMID 26186194, 28514442, 33961781]; TFG (IntAct/BioGRID) [PMID 26186194, 28514442, 33961781]; TGFBRAP1 (BioGRID) [PMID 33961781]; TGIF2LX (BioGRID) [PMID 33961781]; THNSL1 (BioGRID) [PMID 33961781]; THSD4 (IntAct/BioGRID) [PMID 28514442, 33961781]; TKTL1 (IntAct/BioGRID) [PMID 28514442, 33961781]; TMEM35B (BioGRID) [PMID 33961781]; TMTC4 (BioGRID) [PMID 33961781]; TNFSF13 (BioGRID) [PMID 33961781]; UGT1A9 (BioGRID) [PMID 33961781]; USP15 (IntAct/BioGRID) [PMID 19615732]; USP6NL (BioGRID) [PMID 33961781]; VTI1B (IntAct/BioGRID) [PMID 26186194, 28514442, 33961781]; WTAP (BioGRID) [PMID 29507755]; YIF1B (BioGRID) [PMID 33961781]; ZMAT4 (IntAct/BioGRID) [PMID 28514442, 33961781].